# hemidesmosome

Organism: Homo sapiens
Source: Harmonizome dataset GO Cellular Component Annotations 2023
Set type: cellular component
Association: gene-cellular component associations from curated gene annotations
Measurement: association by literature curation

A cell-substrate junction that forms a point of contact between the basal surface of epithelial cells and the basal lamina. Morphologically resembles desmosomes; attached to intermediate filaments. (Gene Ontology, GO_0030056)

Genes (7):
COL17A1 DST EPPK1 ERBIN ITGB4 JUP PLEC

Link: http://amigo.geneontology.org/amigo/term/GO:0030056
